# meiotic nuclear membrane microtubule tethering complex

Organism: Sus scrofa
Source: Gene Ontology annotations
Aspect: cellular component
Evidence codes: IBA biological aspect of ancestor; IEA electronic annotation

A nuclear membrane protein complex which connects the nuclear outer and inner membranes together, and links links the nuclear lumen to cytoplasmic microtubules during meiosis.

Genes annotated directly (6):
- KASH5 (KASH domain containing 5): part of, IEA; IBA
- SUN1 (Sad1 and UNC84 domain containing 1): part of, IBA; IEA
- SUN3 (Sad1 and UNC84 domain containing 3): part of, IBA; IEA
- SYNE2 (spectrin repeat containing nuclear envelope protein 2): part of, IEA
- SYNE3 (spectrin repeat containing nuclear envelope family member 3): part of, IBA; IEA
- SYNE4 (spectrin repeat containing nuclear envelope family member 4): part of, IEA; IBA

Genes annotated directly: part of, IBA (4):
- CLMN (calmin)
- SUN5 (Sad1 and UNC84 domain containing 5)
- SPAG4 (sperm associated antigen 4)
- A0A5G2QZ41

Identifier: GO:0034993
Synonyms: LINC complex; LInker of Nucleoskeleton and Cytoskeleton complex; SUN-KASH complex
Parent terms: is a nuclear membrane microtubule tethering complex; part of microtubule organizing center attachment site
